# GANETESPIB

Organism: Homo sapiens
Source: Harmonizome dataset DGIdb Drug Targets 2026
Set type: drug
Association: protein-drug associations by data aggregation and curation
Measurement: association by data aggregation

Genes (7):
UGT1A1, HSP90AB1, HSP90AA1, MYC, BRAF, ALK, TP53

Link: https://dgidb.org/results?searchType=drug&searchTerms=GANETESPIB
